Gene set: IGA Glomerulonephritis
Species: Homo sapiens
Database: Enrichr library DisGeNET
Set type: genes associated with a disease
Resource: https://www.disgenet.org

Genes (236):
ACCS, ACE, ACOXL, ACTN4, ADD1, ADD2, ADM, AGT, AGTR1, AGTR2, AICDA, ALB, ANGPT2, APOE, APOL1, AURKB, B4GALT7, BCL2, BDNF, BGN, BLK, BLNK, C1GALT1, C1GALT1C1, C1QA,
C1QB, C2, C3, C5, C5AR1, CARD9, CCL2, CCL21, CCL5, CCN2, CCR5, CCR6, CD14, CD163, CD19, CD44, CD68, CD79A, CD80, CD86, CDKN1B, CDKN1C, CDR3, CFH, CFHR1,
CFHR3, CHPF, CIB1, CIB2, CLEC14A, CNR1, COL4A2, COL4A5, CORO1C, CP, CX3CR1, CXCL8, CYP11B2, DCN, DEFA5, EDN1, EGF, EPHB2, EPHX2, EZR, F2RL1, FABP1, FASLG, FCAR, FCGR2A,
FCGR2B, FCGR3A, FCGR3B, FCGRT, FCRLB, FDCSP, FN1, FOXM1, GAPDH, GNB3, GORASP1, GPR183, GS1-24F4.2, HBHR, HELT, HGF, HLA-A, HLA-DPB1, HLA-DPB2, HLA-DQB1, HLA-DRA, HLA-DRB1, HMOX1, HORMAD2, HORMAD2-AS1,
HPSE, HPT, HSP90B2P, ICAM1, IFI27, IFNG, IGAN1, IGAN2, IGF1, IGHA1, IGHMBP2, IL10, IL1A, IL1B, IL1RN, IL2, IL23R, IL4, IL5, IL5RA, IL6, IRF5, ITGAX, JAK3, JCHAIN,
KIF15, KL, KRT20, LAIR1, LAMP3, LAPTM5, LCN2, LHFPL2, LMAN1, LOC102723407, LPA, MAN2B1, MAPK1, MAPK3, MBL2, MEFV, MERTK, MIF, MIR146A, MIR148B, MIR192, MIR374B, MIRLET7B, MMP14, MMP9,
MPDU1, MS4A1, MS4A6A, MTMR3, MTR, MUC20, MYD88, MYH9, MYOM2, NEU1, NGF, NGFR, NOS2, NOS3, NOTCH3, NPHS2, NTRK1, PDGFA, PDGFB, PDGFC, PIGR, PIK3CA, PIK3CB, PIK3CD, PIK3CG,
PLA2G7, PLAU, PPARG, PRC1, PRF1, PSMB8, PTEN, PTX3, PXK, RBM45, RELA, REN, RHOA, SCGB1A1, SELE, SELL, SERPINB7, SLC3A1, SLC43A3, SMAD2, SMAD4, SMN1, SMN2, SPG7, SPN,
SPP1, SPRY2, ST6GAL1, ST6GALNAC2, STAT1, STAT4, SYNPO, SYT1, TFRC, TGFA, TGFB1, TIMP1, TLR3, TLR4, TLR9, TNF, TNFRSF6B, TNFSF12-TNFSF13, TNFSF13, TNFSF13B, TP53, TPM1, TRAC, TRAF1, TRBV20OR9-2,
UBE2L3, USP14, VAV3, VEGFA, VPS51, VSIG4, VTCN1, VWF, WAS, WNK1, XCL1
